mRNA 3'-end processing
Canis lupus familiaris, Gene Ontology annotations

Any process involved in forming the mature 3' end of an mRNA molecule.

Identifier: GO:0031124
Synonyms: mRNA 3' end processing
Parent terms: is a mRNA processing; is a RNA 3'-end processing
Child terms with annotated genes: mRNA 3'-end processing by stem-loop binding and cleavage (8); mitochondrial mRNA 3'-end processing (1); mRNA alternative polyadenylation (2); co-transcriptional mRNA 3'-end processing, cleavage and polyadenylation pathway (8)
Aspect: biological process
Evidence codes: IBA biological aspect of ancestor; IEA electronic annotation

Genes annotated directly (4):
- TENT2 (terminal nucleotidyltransferase 2): involved in, IBA; IEA
- MTPAP (mitochondrial poly(A) polymerase): involved in, IBA
- RPRD2 (regulation of nuclear pre-mRNA domain containing 2): involved in, IBA; IEA
- RPRD1B (regulation of nuclear pre-mRNA domain containing 1B): involved in, IBA; IEA

Genes annotated directly: involved in, IEA (26):
A0A8I3NJH8, LEO1, NUDT21, CPSF7, CSTF2T, RPRD1A, CSTF2, A0A8I3PWM5, SSU72, CPSF3, WDR33, FIP1L1, PAPOLA, MBLAC1, CLP1, CPSF4, CPSF1, A0A8I3S188, TUT1, PAF1, CSTF3, ZCCHC8, CPSF2, CSTF1, PCF11,
A0A8I3PDN4

Further genes annotated to more specific terms (8):
- LSM11 (LSM11, U7 small nuclear RNA associated)
- LOC119876134 (cleavage and polyadenylation specificity factor subunit 6)
- ANGEL2 (angel homolog 2)
- SLBP2 (uncharacterized LOC474694)
- A0A8I3PB68
- ZNF473 (zinc finger protein 473)
- LSM10 (LSM10, U7 small nuclear RNA associated)
- SLBP (stem-loop histone mRNA binding protein)
